GO term: deaminated glutathione amidase activity
Species: Caenorhabditis elegans
Database: Gene Ontology annotations
Description: Catalysis of the reaction: N-(4-oxoglutarate)-L-cysteinylglycine + H2O = 2-oxoglutarate + L-cysteinylglycine.
Identifier: GO:0110050
Parent terms: is a hydrolase activity, acting on carbon-nitrogen (but not peptide) bonds, in linear amides
Aspect: molecular function
Evidence codes: ISS sequence or structural similarity

Genes annotated directly (1):
- nft-1 (Nitrilase homolog): enables, ISS; ISS PMID:9671749
